Somatosensory areas
Mus musculus (genes given as human orthologs), Harmonizome dataset Allen Brain Atlas Adult Mouse Brain Tissue Gene Expression Profiles

Set type: tissue
Association: gene-tissue associations by differential expression of gene across tissues
Measurement: gene expression by in situ hybridization

High expression (267):
ATP6V1G2, ABCD2, QTMAN, DCBLD2, MDH1, LY6E, SNAP25, JDP2, ACTR1B, ATP2B2, DPP8, NETO2, DUSP3, MAST3, RPF2, AFAP1L1, NDFIP2, GASK1B, BRSK2, LRP1, UTP25, UNC50, NEXN, PPM1L, HECW2,
KATNAL1, GAPDH, GSC2, LMTK2, TMEM14A, IL17RA, SMTNL1, GPA33, VPS8, YPEL3, FBXO22, RPAP3, GPR21, LRRC57, BRSK1, GSDMA, BRINP1, PIP5K1C, CYRIB, MYO18A, RETREG2, ADAM18, SLC30A4, BMP1, MICAL1,
STARD3, PRKAG1, GPR20, PEX11G, CAV2, RAB6A, PDE8B, KRT77, PAK5, FAM8A1, GABRA1, G2E3, AP4S1, TMEM42, PPP1R37, CCNT1, ZNF382, TBC1D20, ITPA, PAK1, KCNB1, UNC13A, SCN1B, PCDHB4, OVOS2P,
CHRND, KCNH7, LASP1, ADRA1A, CBX6, SYTL2, PSMC3, LNPK, CCDC166, ATG4C, RFTN2, UBE2G1, CATSPERZ, STARD8, LOC101928761, SOAT2, CHMP7, CCDC9, CCNG1, MUC20, GIPR, RORB, LRRC4C, DDX19A, TTLL11,
PAF1, IPO7, HOXD12, SPIRE1, GCA, PIR, ARL8B, RNF146, HPGDS, ZNF281, EID2, COMMD4, TTC7A, RAB1A, CHRM3, PDCD10, LOC101928220, SMAP1, CCNG2, SORCS1, SETD3, MELK, GAPVD1, TMEM196, MMADHC,
MLLT3, FAM110D, TMEM215, PRICKLE1, AMDHD1, RTN4, C7orf25, NQO1, MIB1, ZBED3, PTK2, EPOP, SPATA31F1, RHOBTB2, H2BC7, TVP23B, USP44, RALY, WDR5, CCHCR1, KLHDC1, DSN1, EXT2, SLC4A11, CCL21,
DLGAP3, AKIRIN1, STEEP1, SORL1, FERRY3, FGFR1OP2, NAPA, OPN1SW, PPME1, BRD7, CREB3L4, METTL13, ARPP19, SEC13, FYRD1, CEBPD, ATP1A1, PADI3, TSPAN5, LTB, FOXO3, SLC25A53, BAG5, ADAM33, TET3,
WNT10A, MSRB1, WASHC5, ASPSCR1, DRP2, ARFGAP3, EXTL1, CEP20, OPCML, MLIP, ARHGEF25, ANGEL1, PCLAF, SRPK2, SYT12, AOPEP, DMTN, COQ9, EFHD2, GPR158, KCNRG, TRPM8, BANP, TNFAIP6, ZDHHC8,
FMR1, ITGB3, RAD18, STAMBP, DCAF5, CTU1, CDPF1, LNX1, OR2B11, AGMAT, MTX1, FAAH, CIT, ARC, KIAA1549L, NCF2, IRX6, TRMT61A, MYL4, TMEM132D, POLR3H, R3HDM1, IER5L, BTBD8, CDH12,
SGTB, KLF10, SLC39A1, LPCAT4, POP1, RNF214, UTS2R, IER5, SUGCT, UGT2B7, CLDN17, KLHL20, ADAMTS8, KALRN, ACAP1, PROKR1, IGFBP6, CAMTA2, LRRC56, PSRC1, NUDT3, CDC26, FADD, DLG1, ZBTB45,
EIF3C, CACNB4, NDRG3, GSTK1, MRPL48, EGLN1, GIPC1, DENND5B, WDR83, MYO9B, POLI, MBOAT2, TBC1D30, RGS4, LIN7B, OIP5, DTWD1

Low expression (414):
MGMT, IL17RB, MS4A3, IL17RC, CBLN3, SLC6A4, MAGEB1, CCL1, TUBE1, HIGD1A, EXOSC1, SLC9B1, MASP2, MEP1B, TSHB, GLB1L3, NLRC5, LHFPL3, TBC1D25, DNAJC19, FGD6, HLA-DQA1, MORN2, ATF3, CBLIF,
ARHGAP6, OR6S1, N4BP2, GLUD1, SLC13A3, C1QL2, A2M, MKRN2OS, CCDC106, MAPK3, MSS51, SUV39H2, GPN3, STAT3, LVRN, KLK3, MOGAT2, HOPX, FREY1, AQP4, SLC39A12, DNAJC5G, SNTB1, ATP2C2, MLC1,
RGS3, STEAP3, SLC8B1, NRG4, BPIFA1, BAIAP3, SCAPER, AXIN1, TAS2R42, AMIGO2, PELO, PLA2G12A, ASPN, CACFD1, PDE1C, LHX5, PARD6G, CNOT6, SNX22, FHL1, EMP1, VPS35L, STPG4, HTR2C, LRIG1,
CLDN7, ADAM28, GNAT1, ABCA12, LCN9, GPX7, CDKL4, ATP5PF, YTHDF2, SLC22A2, CRABP1, GFUS, ANKRD29, NOTCH3, C4orf51, MICALL2, FZD8, FGFR1, METTL21A, GALNT17, GMPS, RTEL1, SLC45A2, ABCC6, ADAMTS1,
PPP2R2B, CDKAL1, CHRNB1, MMP8, IQCF1, RNASET2, AKNA, ZNF618, TIMP1, ZNF608, VSX2, ANO6, C19orf38, JARID2, SLC18A1, MAP3K20, JUN, NBR1, SLC25A24, GABARAP, CHD7, CHRM5, GNGT1, PLA2G1B, MYL12B,
SNX20, CNPY1, CEP112, JUNB, SCARB1, NFYC, SPARC, FIGNL1, VAT1L, ZNF263, NHSL1, GRXCR2, FADS1, SLC22A24, SLC34A1, TMX1, STX16, MMD2, PCBP3, CD74, MYLK, APOOL, CES5A, CMTM8, UBALD1,
MT-ND3, CLRN3, PRKN, FCGRT, TEX11, RPN2, GPC4, PALB2, VAV1, DKK4, FAM162B, SLC4A8, NDRG2, SLC22A12, GADD45G, EXO5, CYB561D2, ADCY5, ZNF778, SLC26A5, SLC5A3, KCTD19, COX4I2, SHD, MCM8,
PCSK6, CYP2E1, GLI3, TMEM184B, NCAPG2, CD81, QKI, ZCRB1, SNX4, DNAI7, POC1B, MYRF, IRF7, PRMT2, CDC42EP5, PJVK, RFTN1, FBXL13, NPR1, DLX2, TKTL1, EML6, S100A16, ATP11A, DPYSL3,
ARMH3, COX16, TULP4, HOXB13, FCHSD2, CDC73, CCDC171, TXNIP, GJA1, ZNG1A, IGF2, HDGF, UCK1, ITGB5, HDAC11, EXD1, CALB2, TMEM106C, OR4C3, GRB10, RASA1, TSPO, IFRD2, C2orf81, SDC4,
UFC1, MACROD1, ODAD4, SEBOX, GPR139, LIMK2, ZCCHC12, ABCA9, ELMO1, PLD2, SLC6A12, SMOC1, PLCD1, BEX3, GEMIN4, ELOF1, SHISAL1, SERPINH1, LOC730159, MGP, ASB6, SCAND1, ZBTB20, DAAM2, LETMD1,
CD200R1, CACNG5, DCSTAMP, ANKRD10, FABP12, WSB1, AHCYL2, RLIG1, UBE2L3, KRT14, KLHL34, WDR6, GET1, COLEC10, B4GALT4, KCNH8, MALL, FBXL4, ARL14, GSX2, INCENP, ECH1, MKI67, SIT1, LYSMD3,
TFF3, AKR1D1, SOX13, JUND, TMPRSS12, SPINT2, SLC6A16, SLCO3A1, PCYT2, PMCH, G3BP1, POLR2M, NEDD9, KRT81, DPYSL5, CXorf65, NR2E3, DIPK1C, PLXNB2, ANKUB1, ZSWIM2, UBE3A, UAP1L1, SLC35B2, NRSN2,
MOGAT1, RYR3, TMEM225, PRSS37, RRAGA, DCN, WNT2B, ASPM, TMEM176A, MAGED2, DNAH7, CLN3, DCC, CAPN13, HAT1, ZBTB41, CACUL1, KCNE4, MIMS1, HEPACAM2, ZNF423, TYR, FSTL1, GPR171, GPRC5B,
TPPP3, SAMHD1, HTR2B, ADHFE1, USP9X, CDKN2C, GPX2, PPP4C, PAK2, CFAP161, CCT4, SLC22A13, TNNI3, TMUB1, PRSS21, ARL10, SOD3, MED8, BICC1, CCDC6, IL13RA2, SEMA6D, STYXL1, TIMP3, CRLF2,
HGH1, SLC9A8, PLXDC2, FBXW10, CMBL, CP, CD320, FIBP, GFAP, MROH7, SLC25A41, RBM4, BCAN, CASP8AP2, FAM89B, SPAST, TRIP4, CBX5, PKNOX1, FFAR2, PLEKHB2, AAMP, GPR37, NACA, SLFNL1,
CYP1B1, ZBTB49, STAB1, PDLIM2, MCPH1, TFAP2E, EBF3, NR4A2, PLPP5, PRKAG3, PRR18, TNFSF13B, POU4F1, VIM, CDS2, STX18, SMS, TUBB3, TNIP3, TMBIM1, NFIL3, SULT1C3, KLKB1, CRTC3, NAB2,
DPPA4, HDAC10, NTS, SLC6A11, AK8, SLC2A9, CREBZF, SLC16A10, RAB3IL1, S100PBP, KCND3, TFPI, MSTO1, CD248
